Organism: Mus musculus
Source: miEAA, miRWalk GO mature

microRNAs (3):
mmu-miR-133a-3p, mmu-miR-1a-3p, mmu-miR-206-3p

microRNA set: GO0019103 pyrimidine nucleotide binding
